# bis(4-hydroxyphenyl)sulfone

Organism: Homo sapiens
Source: Harmonizome dataset CTD Gene-Chemical Interactions
Set type: chemical
Association: gene-chemical associations by manual literature curation
Measurement: association by literature curation

Genes (11):
PRL, GSTA4, ESR1, LEP, ESR2, CASP8, CASP9, NR1I2, MAPK1, AR, MAPK3

Link: http://ctdbase.org/detail.go?type=chem&acc=C543008
